PHF1 (PHD finger protein 1)
Homo sapiens, ChEA3 tissue library, liver

Content: genes co-expressed with the factor in samples of this tissue

Co-expressed genes (300):
CCNL2, LMBR1L, RP11-216M21.4, GNB3, PANX3, GABRA4, TESK1, AC072052.7, C11orf96, BRF2, POFUT2, BRICD5, AKAP17A, MSANTD2, AC004985.12, ARHGAP1, RP11-379B18.1, MAPK8IP3, GGA3, AC005363.9, TSPYL2, RBM6, PHF21A, EBF4, ROBO3,
TMSB4XP8, FAM193B, RASL11B, WASH2P, DMP1, FNBP4, COL11A2, CHKA, IBSP, ATG13, SHC2, WASH6P, CDRT15P2, CCDC154, CACNA1I, INTS15, SLC26A11, MEPE, LORICRIN, RPL39P18, OR7E154P, RP11-304F15.5, ISM1, PRKRIP1, POU6F1,
SNX33, ATG4B, PCSK2, CH17-164J11.1, PTX4, PGF, LEMD2, S100A13, ASXL1, SPRR2D, CNR1, MAN2C1, CRELD1, ELN, KRTAP6-2, AP1G2, CIMIP2B, RP11-124G5.2, CLEC4GP1, AL513523.1, AL513523.2, BMS1P11, CCNQP3, PTOV1, TAF1C,
LAMP5, CPT1B, ZSCAN18, DAGLB, SLC1A3, ZSWIM5P2, PRPF40B, GEM, FAM219B, CAPN12, WASH3P, RAB15, RGL3, LEF1, RP11-627D16.2, ACAP3, MAGED4B, S100A1, RASL12, CTD-2367A17.1, CDRT4, ATAT1, CSNK1E, EGFL8, MSTO2P,
TMEM50B, BNIP3P41, ZNF251, GGA1, SPRR2C, CDK11A, INTS11, ACIN1, ZNF204P, KCND1, TOP3B, AGER, H2BW2, INSC, PLAC8L1, RIPPLY2, ATP6V1G2, DEPP1, PDCL3P4, SPOCK3, CLSTN3, PPP2R3B, PRR14, MOGS, CHKB,
STX16, RP11-611L7.2, SUPT5H, NPEPL1, KRTAP5-9, TRAPPC14, ATN1, CEACAM19, KLKP1, AZIN2, CADPS, CDK5RAP3, HSPA5, MANF, UBQLN4, TBC1D3K, CHKB-CPT1B, USP35, SP7, ST8SIA2, UBTFL8, HDGFP1, TMEM214, SPG7, SLC7A8,
ZMIZ2, CEMP1, AC013268.3, CC2D1B, LRRC10B, ZACN, NISCH, RPRM, SOX8, HSP90B1, TMEM259, NAT9, MSTO1, ZNF692, AC074141.3, RP11-753C18.8, LTK, SMAD6, FTH1P19, LIPI, PACS2, EME2, LGI4, ZNF316, OFD1,
PRKCSH, FIBIN, AC015922.7, NPIPA1, RAB5B, CDRT15L2, CLDN22, CRYBB2, RP11-168A11.4, CHSY1, ENPP7P9, RP11-458I4.2, ZNF558, OTX2, FYRD1, NSG2, CYP4F34P, CSNK1D, GRID2IP, PKDCC, GDI1, SMCO2, INTS3, PRSS46P, SKIC2,
CELF3, PLCG1, CTD-2224J9.4, AC000041.10, MADD, APCDD1, KCTD2, CT45A11P, MOSPD1, LY6G5B, AC016727.3, CH507-9B2.9, CD8B2, PLXNA3, SLC39A7, WFIKKN2, AC079781.7, GNL1, GBA2, TTC17, DNAJB11, IGHMBP2, MAN1B1, CENPT, ZFAND5,
GPC4, GRIPAP1, TBC1D3L, RAPSN, PDIA4, HAPLN3, CAPRIN2, RP11-973N13.5, FGF20, ALX4, CTD-3162L10.5, FO538757.1, MUCL1, NR2E1, PLEKHH1, ZNF202, ANAPC4, COL4A5, SGSM2, SOST, ZNF177, PTPRM, RP11-375A20.1, RHOT2, IST1,
RP11-216P6.2, CXCL17, TBCD, SDHDP6, GTF2IP1, LRRC3B, CXXC1, ZNF165, PHF10, MIA-RAB4B, FHIP2B, CYP4F35P, PDIA3, HNRNPA1P27, RFX6, HMGN1P17, ZNF160, AHSA2P, HDAC10, HMGN1P13, ANTXR1, SLC39A13, KLK15, NEIL1, MAGED1,
KLK2, CYTH3, MST1, CNOT3, AC112497.1, COX5BP7, ANO9, CRELD2, VN1R51P, OBP2B, AC008759.1, TRNP1, AL590762.7, VEGFA, HMGN2P19, SCMH1, OTUD5, OGN, GGTLC5P, ZSCAN12P1, SPINK1, ATF4, AC093838.4, CPNE1, FAM219A
